Gene set: peripheral nervous system axon ensheathment
Species: Homo sapiens
Database: Harmonizome dataset GO Biological Process Annotations 2025
Description: The process in which a Schwann cell membrane closes around an axon in the peripheral nervous system. This can be a myelinating or a non-myelinating neuron-glial interaction. (Gene Ontology, GO_0032292)
Link: http://amigo.geneontology.org/amigo/term/GO:0032292
Set type: biological process
Association: gene-biological process associations from curated gene annotations
Measurement: association by literature curation

Genes (9):
- SKI (SKI proto-oncogene)
- ARHGEF10 (Rho guanine nucleotide exchange factor 10)
- LGI4 (leucine rich repeat LGI family member 4)
- SIRT2 (sirtuin 2)
- NF1 (neurofibromin 1)
- PARD3 (par-3 family cell polarity regulator)
- CNTNAP1 (contactin associated protein 1)
- ADGRG6 (adhesion G protein-coupled receptor G6)
- MYOC (myocilin)
